Gene set: PMC11328671-jitc-12-4-s003.pdf-286-NR1I2_NR1I2
Species: Homo sapiens
Database: Harmonizome dataset Rummagene Transcription Factor Associations 2026
Study: PMC11328671
Set type: transcription factor
Association: gene-transcription factor associations from automated text-mining of biomedical literature
Measurement: association by text-mining

Genes (46):
NR1I3, NR2C1, NR2C2, NR2C2AP, NR2E1, NR2E3, NR2F1, NR2F2, NR2F6, NR3C1, NR3C2, NR4A1, NR4A2, NR4A3, NR5A1, NR5A2, NR6A1, NRAP, NRARP, NRAS, NRBF2, NRBP1, NRBP2, NRCAM, NRDC,
NRDE2, NREP, NRF1, NRG1, NRG2, NRG3, NRG4, NRGN, NRIP1, NRIP2, NRIP3, NRK, NRL, NRM, NRN1, NRN1L, NRP1, NRP2, NRROS, NRSN1, NRSN2
